Zfp606
Mus musculus, miEAA, miRTarBase mature

microRNAs (3):
- mmu-miR-3097-3p
- mmu-miR-717
- mmu-miR-871-5p
